# H3K4me3 fibroblast of the aortic adventitia hg19

Organism: Homo sapiens
Source: Enrichr library ENCODE Histone Modifications 2015
Set type: genes marked by a histone modification in a cell type, from ChIP-seq
Resource: http://genome.ucsc.edu/ENCODE/downloads.html

Genes (1648):
PSMB5, DNAJC28, NMB, S100A10, HLA-L, ZNF22-AS1, YIPF6, SMAD3, LOC647323, PRTFDC1, EOGT, SLC35E4, MAP3K21, H2AC4, PTPN4, DIS3L, DHFR2, INPPL1, SNORA48, CFL1P1, ADORA2B, SNORD74, ZDBF2, ADAMTS5, A1BG,
PJVK, PNMA8A, LOC729156, SH3RF3, PALS2, MIR3661, C12orf56, PIP5K1B, NAGLU, CBLL1, GRWD1, FKBP14, MEGF8, CD2AP, SIAH2, ARPC4-TTLL3, IDE, PEX11B, ZNF581, VPS37C, MIR2682, DMXL2, KAT2B, BIRC3, CTDSP2,
LDHD, SLK, DOLK, PSME4, NIPSNAP3A, UBN1, OSBPL9, POC1A, ELOVL3, RAD17, ACP7, ZNF644, HFM1, TWIST1, CDK11A, TTC32, LOC400752, MEGF9, TCP11L1, MTARC2, ZSCAN31, MRPL38, PDE3A, AIG1, SNX25,
DNAI1, TARBP1, TTLL11, ZNF473, LOC645513, SLC39A8, MIR212, LOC93622, PLEKHA2, DPY19L3, LRRC45, SLC25A38, CIMIP6, ZNF682, LOC100507217, ADRA2A, PLCB4, NCAPD2, KIF20A, HTR2A, FMNL1, H2BC12, NPAS3, FKBP8, ARHGAP44,
TXNDC17, FOCAD, RAP2A, GABPB2, NMU, UQCC1, PIP4K2B, HOXB6, MIR423, MBD3, NUP153, LRTOMT, ARHGAP20, ZXDB, NPY1R, ELOVL6, ZNF570, NUBP1, SP1, CDC123, H2BC18, RBKS, RIPOR2, CPOX, MIA3,
ZMYND12, PROS1, MIR4787, MAIP1, DNAAF19, DZIP1L, STX3, LOC100133315, MIR9-2, HOXA1, LOC441009, CREB3L1, PSMB2, ZNF843, H3C13, DBIL5P, ANKRD24, ELOVL1, TIMM9, SLC19A3, AAK1, PPIL1, RPL15, ERAP1, HTT-AS,
ZNF319, LINC00240, DKFZP434A062, PATJ, RNU4ATAC, DNAJB12, ADCYAP1, FMO2, COLGALT2, LOC151174, CCDC22, H2BC14, DOCK1, CKAP4, STON1, ADRA1B, SNORD27, POGK, ZNF740, DCPS, FAM117B, TARS2, HEXIM1, SMCHD1, LOC728723,
IFT70A, BAZ1A, PACS2, LOC154761, PKIG, TMEM17, COX15, RBM20, AR, TM2D1, HAGH, ZNF286A, ZNF721, HCFC1R1, AKAP13, MVD, LTBP2, CNOT9, ENKUR, POLG, NCKAP5, LOC100630923, INPP4A, ACTL10, ZBTB47,
ATP10D, KCTD12, ZNF510, LYN, MPG, ATP8B3, STKLD1, DLG4, EFNA5, HSD17B7P2, GNMT, ISL1, MXI1, UBXN8, RAET1K, KIRREL2, KDM5A, TNFSF13, MIR3655, LOC100130451, SDK1, PAFAH1B2, BCL10, ITGAV, SYT9,
SNORA50C, PYGO1, ZFP64, SNORD68, SEPTIN7P2, EDA2R, LRRC8C-DT, FOXA1, H4C9, KIF18B, TMEM131, ATL3, CITED4, MAP1S, LAPTM4B, LY6S-AS1, DOCK8, LOC728819, FABP5P3, GALNT12, ZBED3, SLFN12L, NAALAD2, PCDH7, LOC100506649,
EPM2A, ZNF155, RRAGD, FMNL2, RIBC1, SPCS1, ZNF252P-AS1, LDHC, WDR26, RORB, CHLSN, FLII, TIMM13, HTRA1, CCDC13, FBXL13, H2AC7, PCDHGB5, GPN2, LARP1B, FBXL7, NEK8, TMEM91, LOC100130950, CCDC181,
PHF21A, FAM171A1, LINC02872, PLAC9, CNTNAP3B, C6orf147, SERF2-C15ORF63, ENKD1, WASH2P, ZNF787, C1orf35, CYFIP1, METTL18, NUDT15, ZNF25, SESTD1, SNORD60, CHRDL1, PRPF3, FARS2, NPL, AVEN, GPSM1, SEMA5B, LOC100507466,
NAP1L4, C19orf48P, MN1, PPP1R3G, ANKMY1, SAMD4A, EPC2, LOC100506033, DDX5, GULP1, BRSK1, TVP23B, ITGA3, MIR4754, LOC283335, TP53INP1, NIPAL2, PDXDC1, KHDC1, MMGT1, DNAH11, LHFPL3, PEX14, RPS10, HERPUD1,
TNFRSF21, PTGR3, FAM91A1, LOC100506757, GBP1P1, MIR4751, MARCHF6, PRSS12, MIR574, CDK2AP2, SLC25A48, RABEP2, MBD6, TONSL, KNL1, RNF38, MICAL1, LRBA, CC2D2B, LPAR4, PDCD10, COPA, B3GNT4, SAMD14, GEN1,
SCAMP2, LOC153684, MIR4449, JRK, ACBD7, TRIM28, ARRDC2, GTF2H2C, KLHL3, NFE2L3, RPS19, GALNT5, CCND3, ZFYVE28, CSAD, SPRED3, LOC285074, COPS8, MADD, PCDHGA9, CLOCK, FAM53C, CHRNA5, ME1, RANBP1,
B9D1, TMEM132E-DT, GJA3, ATAD5, MACROH2A2, FOXF1, UBE2Q2, BAG4, ADAT3, IVD, GATA3, SLC35E2B, SLC6A4, PPP3R1, MIXL1, DIPK2A, MIR193A, IER5, TBC1D9B, NEURL3, DYSF, YJU2, SLMAP, NEDD4, MIR3656,
NIPSNAP1, SNORD2, SCYL2, DPH6, CDK13, KAT6B, HEXA, PSMD6, GPN1, TTYH2, EDIL3, CFAP46, TMEM138, CPT1C, PDPR, ABCG4, EPB41L4A-AS1, UBE3C, FYTTD1, FAN1, GLUL, LAPTM4A, BACH2, LOC100499177, RALY,
LOC653653, YWHAH-AS1, PIGU, SYNE2, NELFA, ITGB5, CXCR4, CUL5, SNORD44, HOXA13, FAS-AS1, ADIPOR1, LOC100507055, SLC25A14, UBLCP1, SLC35F5, MIRLET7I, LOC100130275, C17orf107, ARHGAP11A, ONECUT1, DPY19L2P4, TSNAXIP1, CAMK2D, SP5,
BRWD3, NICOL1, KLC4, SCAMP4, FGFR1, SNRPD3, ISY1-RAB43, FUCA2, MARCHF8, SSH2, UPP1, CR1L, MRI1, MYO1D, CPSF3, REL-DT, PCDHA3, ACSS3, ING1, PYGO2, LANCL2, ZNF442, BPNT1, F11R, NFATC2,
SNORA14B, NAP1L1, ILDR2, SPMIP4, CXCL2, TUBA4A, ZNF777, MINAR1, SLC14A1, KIAA1586, ARID1A, PCDHGA4, MRPS12, KIF13B, LOC643837, C1RL-AS1, SNORD76, INTS15, ZXDA, SLC71A2, BCO1, OBSL1, FCSK, WHAMMP3, MIR1292,
CA2, PIGX, KIAA0586, CLN3, ZNF579, PRDM1, ACBD3, SOX5, PCYOX1, EN1, EGLN3, YEATS4, DAW1, TMEM201, TBX2, LOC100287616, ABHD1, ZNF697, IL6R, CBS, NTN4, SPATA33, PRNP, NBPF1, MED13,
EFNB2, STPG2, NIBAN2, BYSL, RABL2B, SNORD55, RFX8, ARFGEF1, KDR, TFAP2E, PPP2R3C, CDK11B, FOXP1, DR1, HBD, SLC2A4, FIS1, ANKS1B, ANKRD36BP2, SPAST, MANSC1, BOK-AS1, KRT18, CAMK4, MIR1539,
BCAP29, DECR1, PLEKHO1, ADAM32, DNAJC7, COQ6, THAP8, CHSY3, ATP6AP2, LRP11, ZEB1, TRMU, RITA1, E2F2, GTF2H2C_2, CCDC24, SIK3, ZSWIM7, NKD2, PIGS, BCO2, H2BC6, PTPMT1, ULK1, SMURF2,
APLN, SMO, KLF9, CD44, SLC25A33, CORO1A, BMPR2, SACS, KBTBD3, NUP160, PELP1, CTDNEP1, H2BC21, MOB2, P4HTM, SS18L1, SPTSSA, SNRPA, LONRF3, MARCHF9, PRKAR1B, FRMD4B, TMTC2, HS3ST3B1, FRMPD1,
GPX7, TMEM185B, DPF3, GBE1, EVC, WDR45, RANBP9, PITPNC1, NHLRC4, ZNF587, GARIN5A, PDK1, LIG3, FAM86DP, KCNMB4, SOBP, GSTP1, BOK, DSP, INKA2, STXBP5, LLGL1, OGDHL, CUL3, TNFAIP3,
SNORA63, SMG7-AS1, ZNF837, KCTD11, TMED10, HIGD2A, UBR5, RALGAPB, FSTL3, NUP42, MKI67, TRPC4, PPP6R3, ZNF813, SP110, CHSY1, SETD4, SNORA13, ABCE1, LRRC71, TIPARP-AS1, CA12, FAM219B, GOLM2, USP34,
MYB, RPP38, RBMS3, RASSF2, ARHGAP42, PRRT1, SRCAP, MEAF6, MRPS28, ZNF428, UBAC2, C1QTNF6, TMEM63A, AGTR1, THAP7-AS1, ZCCHC14, CEP170, ZNF629, IRS2, SPEN-AS1, CAMSAP1, MRPL53, KIAA0753, ZNF763, LINC00574,
TMEM8B, ITPA, DNAAF11, SLC16A9, ALKBH7, MAP1B, PELO, PBX4, EFNA4, MDH1, NPR3, IL1RAPL1, FTSJ3, PPT1, ZFAND3, EFHD1, ADRB2, GARS1, FER1L5, ERVK13-1, PCDHGB3, SLC9A8, ZNHIT1, S100A16, FBRSL1,
SLC37A2, SCYL3, HTR7, GBGT1, MIR4783, OGFR, PCDHGA3, TOR4A, MIR1204, ZSWIM8, CDYL2, SDC1, ZNF177, ZNF687, ACOX1, RNF19B, ZNF688, CEP44, ZCCHC12, DOCK2, FBXL15, ST6GAL1, FGF22, RPS27L, TENT5D,
TAC1, PCDHGA6, FBXL19, ZHX1-C8orf76, LOC100505658, CYB5D1, MRPL4, CCSAP, PPIL6, ASXL1, PSCA, RNF138, TGOLN2, TRMT2B, HECTD4, CT62, NDFIP2, GTPBP3, PLXNC1, NDP, LOC100286793, COCH, ZNF792, ZNF717, CYP2S1,
GPR161, PSTPIP2, SCARNA16, PILRB, HDAC4, ENPEP, MIR3651, GRB14, WBP4, TTC31, IRAK3, RPP25, NR2C2, H2BC15, FAHD1, ENO1, CRY2, MAPK1, IGSF3, NOTCH2NLA, AP1S3, SPACA5, MLST8, LOC100128252, TSPAN8,
NFE2L2, MARCHF1, CAHM, DLG3, SPINK2, NUP62, HEXD, KPNA3, NRP2, ACVRL1, TAF4, SSR4, PRPSAP1, ART5, STARD4, ATP5ME, SPATA24, ANKRD11, SLC41A1, MAP2K2, ARHGEF17, PIAS4, SNORD54, QPCTL, CYP46A1,
TXNL4B, VWA3B, RGMB, ZNF784, BRWD1, IFI44, SLC7A8, KCNQ1OT1, C2CD5, MTHFS, AKIRIN2-AS1, FBXO11, THAP7, SNORA84, DDIT4L, MACROD1, ARIH2OS, CEPT1, RAB3C, ZFP36L1, MED24, EDF1, GADD45G, SNORA9, ARMC5,
H4C3, RMND5A, ALKBH5, SNX33, ZDHHC14, OTX1, GCDH, ZNF793, RXYLT1, LIX1L, PHGDH, PFKFB4, STK32B, BTBD3, LOC100216001, PLCB1, CLHC1, BTD, CCNT1, AP5M1, MAP3K1, CTDSPL2, HIP1R, SIAH1, LOC100287177,
SHLD1, SLC2A1, CCDC81, DSG2, DIS3L2, HS6ST3, TOP2B, RASA1, LOC100507557, MARVELD1, ADGRA3, PIR, PGAP3, FADS1, NOVA1, RUSC1-AS1, IRX5, FXN, CDH2, GNG8, NEMP2, TLE2, CXCL3, LIN9, SAMD9L,
LGALSL, WDPCP, ZIK1, CORO7-PAM16, PANK4, UGT8, RARA, MICOS13, EIF6, CPEB2, CCDC85B, LINC00954, MAT2A, LINC01465, G6PD, LRRC37A3, DORIP1, LOC400891, CRY1, FDXACB1, PCDHGB2, LEPROTL1, MIR663A, MGAT4C, IGFBP3,
PPP2R5A, CYP39A1, YBX1, GLUD2, SEC11C, HAPSTR1, ERMAP, CCDC28A, KIF9-AS1, PAK6-AS1, ZNF471, FAM218A, EMC1, FLT3LG, ADAM23, GABPB1, SHH, OXCT1, TMEM74, CLUHP3, YTHDF2, FLRT2, PLEKHG2, PRXL2B, H3C11,
TAF3, RFC4, SNORD46, INSYN2B, OTUB2, CLVS2, LOC158572, C20orf96, CAPN1, MIR611, SCGN, RO60, SLC38A3, LOC338799, FXR1, SLC22A4, MIR3613, GDPD5, RAVER2, LOC646762, MIS12, CHAF1B, POC1B-GALNT4, VAT1L, HOMER1,
CACYBP, GTF3C2, ALOXE3, LOC100289561, H2BC26, PLOD2, RNF103-CHMP3, S100A6, PAM, ZCCHC2, NUDT5, SLC12A2-DT, LY6K, FIBCD1, CTSA, DPY19L2, HNRNPUL2, HEXA-AS1, PIGV, PIH1D2, CHMP4A, RPRD1A, SNORA7A, LRFN4, IKBIP,
MIR1260B, LENG9, ACVR2B, SLC2A14, TMEM71, PITX3, ARHGEF26-AS1, NFKB1, KLF13, COL1A2, GPT2, CMTM7, ELP1, ICA1L, DERA, GORASP1, SPATA17, TSR1, NBR2, HSD52, LOC100128338, COL6A4P1, URGCP-MRPS24, PTPN21, LOC100288846,
ZNF431, MTARC1, LOC100505933, H3C3, NFIA, PARP14, CHDH, DIS3, NPC1, ENO4, RAD21-AS1, UGCG, DKK1, LOC100134713, CDON, NECTIN3, CRIP3, LACC1, KLHL17, DHRS4L1, LOC440434, HERC3, PCDHGA1, DISP3, CDCA2,
CCDC142, CD164, GPAT3, CALM2, BMP2, KLF7, TAF9, PRKG1, TNK2, MPHOSPH10, TMEM123, RRP7A, P2RY2, CMPK2, APOBEC3C, PI4K2A, S1PR3, CMTM6, UAP1L1, DRC8, SNORD12C, SLC6A6, LSM1, C11orf91, CLPB,
ZNF493, ACIN1, HIPK3, ZNF391, TPRA1, ZNF300P1, GPATCH1, MFSD2B, NAA16, HNRNPUL2-BSCL2, STUB1, PES1, PPP1R1B, IFT172, PFDN4, FAM185A, FAM174A, IFT25, HAPLN3, IL12A, FBXW11, EIF4E1B, MIR4683, COXFA4L2, KCNJ12,
LOC440700, TMEM144, NPHP3-AS1, PSIP1, NTPCR, SNORD18A, MIR638, SNTB1, QKI, CDC20B, ITGA10, PCDHA7, DPY30, SETD1B, ADGB, CLN5, PMS1, TNRC6B, RPL23AP7, TMEM181, UBN2, ZNF652, LOC100129387, ABHD6, VAMP4,
LDB1, CHD9, PDK4, ECM2, DRC1, ETS1, PHPT1, JAZF1-AS1, PUS7, AP5B1, NKAPD1, P2RY6, SLF2, KY, ZNF84, CGGBP1, MPPE1, DNAJC6, B4GALNT4, UBE2S, ESM1, MIR125B1, ELFN2, RDH13, POLE2,
TMEM204, TENT4B, RPSAP52, SLC12A2, FANCF, DDX1, SEC24B, IRF4, ADAMTS8, PIGB, LHFPL1, TBXA2R, CHD3, LGR4, GGTA1P, MBNL3, SAPCD2, ECI1, MIR21, KHDRBS1, ITPR2, SNRPD2, HERC1, MFSD1, UNK,
ZBTB20, ZNF829, LATS1, FBXO45, CLEC2B, MIS18BP1, ACSS1, PEF1, FRMD5, LOC400027, LYPD5, APOM, GLYCTK, MKS1, NONO, CRYZ, LOC375196, ZNF12, RPRM, ENPP2, THAP10, EML6, H4C12, ARHGAP11B, SYPL1,
IFT80, CMBL, CCDC110, POM121C, MROH8, JADE2, LOC728024, CDC25A, ZNF101, NPRL2, PRKCE, H2AC14, LOC100134368, SAMD5, NRG4, WHAMMP2, FUOM, ISM1, HMG20A, SHISA4, SLC25A51, BEAN1, NEK10, DYNC2I2, TXLNA,
MESP2, H2AC21, PCDHB1, IQGAP2, SYCE2, MOGAT1, CHORDC1, RAB21, GSTA4, DNMT3B, NCR3LG1, LRIG3, CEP68, LTA4H, CERT1, RNF146, LOC100507462, H3C4, ANTKMT, DAGLA, RAB39A, HIRIP3, LTBP3, LTBP1, NOL4L,
PRDM10-DT, NAA38, ZNF165, YAP1, MAST2, TAF6, QNG1, ZYG11A, GRIN3B, LOC402160, EPHA5, CNPY2, MZT2B, ABCD2, COL7A1, TBL1XR1, NDUFA11, MPP2, RIMS3, FAM225B, NBPF15, LOXL3, IFT74, FAAP20, ENOSF1,
PRR5-ARHGAP8, DUSP19, FASTKD2, TCF7L2, IGSF9, PGGHG, SNX5, DNAH10, CNTNAP2, ZKSCAN4, TEKT4P2, VPS4A, LOC100132352, SLITRK3, TTC23L, RNF43, HMCN1, ZBTB44, OCEL1, MOGS, LOC728084, CNN2, TUBB6, AMOT, NR6A1,
NR2F6, PTP4A1, MON1B, POLA1, HLA-H, LRRC42, BCR, CEP41, STRIP2, SMIM13, ZNRF2P2, ELP6, PEX13, ZNF702P, TICRR, MDK, H3C2, PRDM16, LOC643339, EWSR1, ZNF16, LOC100288069, AS3MT, TMEM240, LOC100506686,
LOC100131193, CFAP144, ZFHX2, ADPRH, UNC45A, LYSMD2, LOC643387, AVL9, ADD2, EBF2, TUFT1, CPS1, TYW5, PCDHGB4, KCNT2, ORAI1, PCDH10, FRMPD4, DHDH, SELENBP1, LOC439994, MRTO4, ZNRF2P1, POC1B, NOG,
ZNF488, CEP162, RPL24, YWHAQ, PARP3, CTSF, IPO13, NUDCD3, TYW1, GFRA2, MEIG1, KIF1B, LOC283050, TGS1, VMA22, TM6SF1, CDK2AP1, SEC11A, LOC286190, CCDC77, NT5E, NNMT, MATCAP2, SCCPDH, CSRP2,
CEP63, TEDC1, ISY1, ELL3, ADAMTS2, MRPL11, ZFP69, POLE, CHPF, ESPL1, TRIM62, LOC100505702, LAMB2, CUL1, DISC1, PDE1B, TRAF5, TMEM167B, SH2B1, ZNF628, JOSD1, BOD1L1, MIR3189, ELAPOR1, ING5,
ZNF568, GLIPR1L1, DNAJC4, CTPS2, BCL2L1, ZNF782, DGCR8, SP3, RASSF5, CENPO, GSTM4, LOC92249, SYPL2, ZNF414, FST, XPO6, GPHRB, DHX30, ZBBX, SOWAHD, RIN2, TRAPPC4, NCS1, ORC4, EML5,
LOC550643, CORO7, H3C6, STAT6, AKAP8, H2BP1, CORO1B, AFG1L, TMEM221, FAM111B, TLE1, ZFPL1, LOC100630918, LOC100506930, PLEKHM1P1, PCBD1, STAMBPL1, MIR3678, MCFD2, TSGA10, LINC00472, ZNF446, C1QBP, H2AC13, PDE7A,
PIEZO1, ZNF526, LOC340544, ALDH5A1, CDT1, MAEA, LOC100144602, CNPY3, EEF1DP3, HECW2, SUPT16H, LAP3, GTF2A1, IFI44L, ASXL3, UPF2, ZNF775, SEPTIN7P9, PTGER3, HSD17B7, PAGR1, MTUS1, CEP250, KCNAB2, SNORA80B,
MOV10, DAPK1, SNX11, SNORA78, WDR70, ATXN7L2, PPP1R35, LOC100133091, RNU11, TEP1, FILIP1, KCNF1, MIR4645, ZNF322, MAP2K6, EDN1, NME5, LAMA3, MEIS1, ZNF134, PIP5KL1, MAPKAPK5-AS1, VSTM5, LENG1, AADAT,
TMEM53, SELENOH, FBN2, DHX57, ALDOC, CTNNAL1, OXSR1, KCTD20, PCDH17, CYRIB, FOXN2, MIR3714, TUBGCP2, PSMD13, ZMYND10, ZNF658, TTC9, EREG, DIP2C, LOC100505854, RHOC, DUT, ZNF140, XAF1, MYO18A,
DIAPH2, CGREF1, PLD1, TBCK, MMS22L, KLHL35, CNOT2, TMEM86A, MDGA1, SNORA21, MAGEH1, STK11IP, MAGI3, ZMAT1, CCDC184, SPDYA, SRSF8, ANKRD20A5P, ZSWIM4, APOLD1, GLIDR, BTAF1, SIX4, CCDC61, CASP9,
RPS10-NUDT3, PROSER2, PLAUR, TSHZ2, AGPAT5, CTNNA1, AGPAT1, LINC-PINT, TIMM8A, BMS1, NUP62CL, E2F6, C3orf38, TGIF1, KIAA0513, LOC100302401, SPATA2, APP, FHIP1A, RUNDC1, PPP4C, ZFYVE9, HAS2, MEX3A, AMER2,
PPFIA2, FLJ35946, STON1-GTF2A1L, RAPGEF3, GDNF, PCDHGA5, TRIM7, CALCRL, ZNF771, RUNX1T1, NOS1AP, IMMT, TOR1AIP1, PPFIBP2, LOC387647, SEMA6A, GALNT16, LOC100507589, TRNP1, TTC22, PBDC1, TNIK, BACE2, SYNGR4, CERS2,
NRM, EXOSC8, LMAN2, ENDOG, MIR935, IDI1, RNF167, GRIA3, PCDHGB7, AUTS2, SNRPC, FZD2, RPP38-DT, KLF12, CLXN, MAP3K6, FAM76B, UBTF, ADM2, ANKRD27, COL8A1, RYBP, NME6, EBF3, MPZL3,
NBEA, PLOD3, CHCHD6, PKN3, RPL27A, TSPEAR-AS1, LNP1, RIBC2, FUT2BP, SLC71A3P, LOC728392, SOX2, PRXL2A, LOC100506428, ARPC4, RHOV, HMGN4, ZSCAN16, TBC1D1, ADAMTSL4, IFT70B, FUNDC2, SAMD12, CLSTN1, STK11,
MAP4, EFCAB7, RNF40, LOC728743, OTULIN, SNAP23, RABL2A, ORMDL2, TIMM17B, CARD10, CIART, KDM4A, CEP97, RPL23AP82, MARCHF4, KCTD16, H2AC20, VWA1, ZNF574, POLR1G, CNKSR2, TMEFF1, JTB
